Gene list: arsenic trichloride
Species: Homo sapiens
Database: Harmonizome dataset CTD Gene-Chemical Interactions
Description: A arsenic molecular entity that consists of a single arsenic atom bearing three chloro substituents. (Chemical Entities of Biological Interest Ontology, CHEBI_63952)
Link: http://ctdbase.org/detail.go?type=chem&acc=C050510
Set type: chemical
Association: gene-chemical associations by manual literature curation
Measurement: association by literature curation

Genes (20):
- VEGFA (vascular endothelial growth factor A)
- NFE2L2 (NFE2 like bZIP transcription factor 2)
- GPX1 (glutathione peroxidase 1)
- MAPK8 (mitogen-activated protein kinase 8)
- MAPK9 (mitogen-activated protein kinase 9)
- MTF1 (metal regulatory transcription factor 1)
- GADD45A (growth arrest and DNA damage inducible alpha)
- STAT3 (signal transducer and activator of transcription 3)
- NCF1 (neutrophil cytosolic factor 1)
- CAT (catalase)
- NUCLEOLIN (nucleolin multifunctional protein)
- AKT1 (AKT serine/threonine kinase 1)
- NCF2 (neutrophil cytosolic factor 2)
- TLN2 (talin 2)
- IL6 (interleukin 6)
- CTNNB1 (catenin beta 1)
- RB1 (RB transcriptional corepressor 1)
- MYC (MYC proto-oncogene, bHLH transcription factor)
- ELAVL1 (ELAV like RNA binding protein 1)
- PHLPP1 (PH domain and leucine rich repeat protein phosphatase 1)
